MicroRNA (miRNA) biogenesis
Homo sapiens, Harmonizome dataset Reactome Pathways 2024

Link: https://reactome.org/PathwayBrowser/#/R-HSA-203927
Set type: pathway
Association: protein-pathway associations from curated pathways
Measurement: association by literature curation

Genes (24):
- AGO1 (argonaute RISC component 1)
- AGO2 (argonaute RISC catalytic component 2)
- AGO3 (argonaute RISC catalytic component 3)
- AGO4 (argonaute RISC component 4)
- BCDIN3D (BCDIN3 domain containing RNA methyltransferase)
- DGCR8 (DGCR8 microprocessor complex subunit)
- DICER1 (dicer 1, ribonuclease III)
- DROSHA (drosha ribonuclease III)
- POLR2A (RNA polymerase II subunit A)
- POLR2B (RNA polymerase II subunit B)
- POLR2C (RNA polymerase II subunit C)
- POLR2D (RNA polymerase II subunit D)
- POLR2E (RNA polymerase II, I and III subunit E)
- POLR2F (RNA polymerase II, I and III subunit F)
- POLR2G (RNA polymerase II subunit G)
- POLR2H (RNA polymerase II, I and III subunit H)
- POLR2I (RNA polymerase II subunit I)
- POLR2J (RNA polymerase II subunit J)
- POLR2K (RNA polymerase II, I and III subunit K)
- POLR2L (RNA polymerase II, I and III subunit L)
- PRKRA (protein activator of interferon induced protein kinase EIF2AK2)
- RAN (RAN, member RAS oncogene family)
- TARBP2 (TARBP2 subunit of RISC loading complex)
- XPO5 (exportin 5)
